Organism: Mus musculus
Source: TFLink, small- and large-scale evidence

Targets (2):
Trp73, Trp53

Transcription factor: Abl1 (Abl proto-oncogene 1, non-receptor tyrosine kinase)
